Disease: retinitis pigmentosa 46
Species: Homo sapiens
Database: Alliance of Genome Resources disease annotations
Description: A retinitis pigmentosa that has material basis in mutation in the IDH3B gene on chromosome 20p13.
Identifier: DOID:0110409
Synonyms: autosomal recessive retinitis pigmentosa, IDH3B-related; IDH3B-RELATED CONDITION; IDH3B-RELATED DISORDERS; RP46
Parent terms: is a retinitis pigmentosa
Evidence codes: IAGP association of genotype and phenotype

Associated genes (1):
- IDH3B (isocitrate dehydrogenase (NAD(+)) 3 non-catalytic subunit beta): implicated, IAGP
